Organism: Homo sapiens
Source: Orphanet rare diseases and associated genes

Associated genes (1):
- ENO3 (enolase 3): disease-causing germline mutation(s), PMID:11506403

Disease: Glycogen storage disease due to muscle beta-enolase deficiency
A rare glycolysis disorder characterized clinically by exercise intolerance and myalgia due to severe enolase deficiency in muscle.
Identifier: ORPHA:99849
Parent terms: is a Glycogen storage disease; is a Muscular glycogenosis
